# PMC6120701 F3

Organism: Homo sapiens
Source: Enrichr library PFOCR Pathways 2023
Set type: genes read from a pathway figure of a published paper
Resource: https://pfocr.wikipathways.org/

Genes (9):
MAK JAK3 RAF1 IL2RA IL2RB TRF TF JAK1 GRB2

Study: PMC6120701
